# distal arthrogryposis type 5

Organism: Caenorhabditis elegans
Source: Alliance of Genome Resources disease annotations
Evidence codes: IEA electronic annotation; IMP mutant phenotype

A distal arthrogryposis characterized by distal arthrogryposis with ocular abnormalities that has material basis in heterozygous gain of function mutation in the PIEZO2 gene on chromosome 18p11.22-p11.21.

Associated genes (1):
- pezo-1 (Piezo-type mechanosensitive ion channel component 1): implicated, IMP (av165) PMID:32490809; IMP (av240) PMID:32490809 | implicated via orthology, IEA based on PIEZO2 (Hsa)

Identifier: DOID:0111608
Synonyms: arthrogryposis-oculomotor limitation-electroretinal anomalies syndrome; arthrogryposis with oculomotor limitation and electroretinal abnormalities; DA5; DAIIB; distal arthrogryposis type IIb; distal arthrogryposis with ophthalmoplegia
Parent terms: is a distal arthrogryposis; is a autosomal dominant disease; is a ophthalmoplegia; is a retinal disease
